copper chaperone activity
Homo sapiens, miEAA, miRPathDB GO Molecular function mature

microRNAs (2):
- hsa-miR-92b-3p
- hsa-miR-92a-3p
